Clara cell, Lung
Mus musculus, CellMarker 2.0

Cell Ontology: CL:0000158
Papers: Embryonic mouse lung epithelial progenitor cells co-express immunohistochemical markers of diverse mature cell lineages. The journal of histochemistry and cytochemistry : official journal of the 1996 (PMID 8609367) | Bleomycin induces strain-dependent alterations in the pattern of epithelial cell-specific marker expression in mouse lung. Toxicology and applied pharmacology 1997 (PMID 9070353) | Bmp signaling regulates proximal-distal differentiation of endoderm in mouse lung development. Development (Cambridge, England) 1999 (PMID 10457010) | Immunolocalization of sonic hedgehog (Shh) in developing mouse lung. The journal of histochemistry and cytochemistry : official journal of the 2001 (PMID 11724907) | Exacerbation of lung radiation injury by viral infection: the role of Clara cells and Clara cell secretory protein. Radiation research 2013 (PMID 23621375) | Reconstructing lineage hierarchies of the distal lung epithelium using single-cell RNA-seq. Nature 2014 (PMID 24739965) | Lineage-negative progenitors mobilize to regenerate lung epithelium after major injury. Nature 2014 (PMID 25533958) | Expression of human carcinoembryonic antigen-related cell adhesion molecule 6 and alveolar progenitor cells in normal and injured lungs of transgenic mice. Physiological reports 2015 (PMID 26702074)
Tissue: Lung
Condition: normal

Marker genes (30):
- Sftpb (surfactant associated protein B): reported as SP-B; experiment (PMID 26702074)
- Cyp2f2 (cytochrome P450, family 2, subfamily f, polypeptide 2): experiment (PMID 23621375); single-cell sequencing (PMID 24739965)
- Chad (chondroadherin): experiment (PMID 25533958); single-cell sequencing (PMID 24739965)
- Itm2a (integral membrane protein 2A): single-cell sequencing (PMID 24739965)
- Ccnd1 (cyclin D1): single-cell sequencing (PMID 24739965)
- Nupr1 (nuclear protein transcription regulator 1): single-cell sequencing (PMID 24739965)
- Scgb1a1 (secretoglobin, family 1A, member 1): reported as CC10, CCSP; experiment (PMID 10457010, 11724907, 23621375, 25533958, 8609367, 9070353); single-cell sequencing (PMID 24739965)
- Tacstd2 (tumor-associated calcium signal transducer 2): single-cell sequencing (PMID 24739965)
- Gsta3 (glutathione S-transferase, alpha 3): single-cell sequencing (PMID 24739965)
- Rassf9 (Ras association (RalGDS/AF-6) domain family (N-terminal) member 9): single-cell sequencing (PMID 24739965)
- Scgb3a2 (secretoglobin, family 3A, member 2): experiment (PMID 25533958); single-cell sequencing (PMID 24739965)
- Col23a1 (collagen, type XXIII, alpha 1): single-cell sequencing (PMID 24739965)
- Ccnd2 (cyclin D2): single-cell sequencing (PMID 24739965)
- Mia (MIA SH3 domain containing): reported as Mia1; single-cell sequencing (PMID 24739965)
- Cd200 (CD200 molecule): single-cell sequencing (PMID 24739965)
- Kdr (kinase insert domain protein receptor): single-cell sequencing (PMID 24739965)
- Krt15 (keratin 15): single-cell sequencing (PMID 24739965)
- Upk3a (uroplakin 3A): single-cell sequencing (PMID 24739965)
- Osgin1 (oxidative stress induced growth inhibitor 1): single-cell sequencing (PMID 24739965)
- Cbr2 (carbonyl reductase 2): single-cell sequencing (PMID 24739965)
- Nrarp (Notch-regulated ankyrin repeat protein): single-cell sequencing (PMID 24739965)
- Plpp3 (phospholipid phosphatase 3): reported as Ppap2b; single-cell sequencing (PMID 24739965)
- Pir (pirin): single-cell sequencing (PMID 24739965)
- Dcxr (dicarbonyl L-xylulose reductase): single-cell sequencing (PMID 24739965)
- Iyd (iodotyrosine deiodinase): single-cell sequencing (PMID 24739965)
- Aldh1a7 (aldehyde dehydrogenase family 1, subfamily A7): single-cell sequencing (PMID 24739965)
- Hp (haptoglobin): single-cell sequencing (PMID 24739965)
- 1810010H24Rik (RIKEN cDNA 1810010H24 gene): single-cell sequencing (PMID 24739965)
- Lypd2 (Ly6/Plaur domain containing 2): single-cell sequencing (PMID 24739965)
- Mtus1 (mitochondrial tumor suppressor 1): single-cell sequencing (PMID 24739965)
